Signature: Viral_Klein03_67genes
Species: Homo sapiens
Database: GeneSigDB
Description: Supplementary Table 1b (to Fig.3): 63 genes appear down-regulated in primary effusion lymphoma (PEL)
Tissue: Viral
Study organism: Human
Platform: affy_HG-U95A
Source paper: PMID 12531789, TableS1b1

Genes (57):
- ALDH5A1 (aldehyde dehydrogenase 5 family member A1)
- BCAR3 (BCAR3 adaptor protein, NSP family member)
- BCL11A (BCL11 transcription factor A)
- BIRC3 (baculoviral IAP repeat containing 3)
- BLNK (B cell linker)
- BTG2 (BTG anti-proliferation factor 2)
- CAPG (capping actin protein, gelsolin like)
- CCDC6 (coiled-coil domain containing 6)
- CD19 (CD19 molecule)
- CD22 (CD22 molecule)
- CD40 (CD40 molecule)
- CD52 (CD52 molecule)
- CD72 (CD72 molecule)
- CD79A (CD79a molecule)
- CD79B (CD79b molecule)
- CTSH (cathepsin H)
- CXCR5 (C-X-C motif chemokine receptor 5)
- DBI (diazepam binding inhibitor, acyl-CoA binding protein)
- DEK (DEK proto-oncogene)
- ETS1 (ETS proto-oncogene 1, transcription factor)
- FADS3 (fatty acid desaturase 3)
- GATM (glycine amidinotransferase)
- GPX7 (glutathione peroxidase 7)
- GSTP1 (glutathione S-transferase pi 1)
- HLA-DMA (major histocompatibility complex, class II, DM alpha)
- HLA-DMB (major histocompatibility complex, class II, DM beta)
- HLA-DQB1 (major histocompatibility complex, class II, DQ beta 1)
- ID3 (inhibitor of DNA binding 3)
- IGHV5-78 (immunoglobulin heavy variable 5-78 (pseudogene))
- IRAG2 (inositol 1,4,5-triphosphate receptor associated 2)
- IRF8 (interferon regulatory factor 8)
- MAPRE2 (microtubule associated protein RP/EB family member 2)
- MMD (monocyte to macrophage differentiation associated)
- MS4A1 (membrane spanning 4-domains A1)
- MSL3 (MSL complex subunit 3)
- NCF4 (neutrophil cytosolic factor 4)
- PAWR (pro-apoptotic WT1 regulator)
- PKIG (cAMP-dependent protein kinase inhibitor gamma)
- POU2F2 (POU class 2 homeobox 2)
- PTPN6 (protein tyrosine phosphatase non-receptor type 6)
- RASSF2 (Ras association domain family member 2)
- RIPOR2 (RHO family interacting cell polarization regulator 2)
- SCRN1 (secernin 1)
- SEL1L3 (SEL1L family member 3)
- SH3BP5 (SH3 domain binding protein 5)
- SIT1 (signaling threshold regulating transmembrane adaptor 1)
- SPIB (Spi-B transcription factor)
- ST6GAL1 (ST6 beta-galactoside alpha-2,6-sialyltransferase 1)
- STX7 (syntaxin 7)
- SWAP70 (switching B cell complex subunit SWAP70)
- SYPL1 (synaptophysin like 1)
- TAPBPL (TAP binding protein like)
- TLE5 (TLE family member 5, transcriptional modulator)
- TMEM131L (transmembrane 131 like)
- TRAF5 (TNF receptor associated factor 5)
- VNN2 (vanin 2)
- ZHX2 (zinc fingers and homeoboxes 2)
